regulation of neuron differentiation (GO:0045664)
Danio rerio, FishEnrichr library GO Biological Process GeneRIF Predicted zscore

Set type: genes predicted for the term from their co-expression with genes already linked to it

Genes (50):
abrab, aicda, asic1a, avpr1ab, bmp7a, cc2d2a, ccndx, cnr1, crb3a, dbx1b, dla, draxina, fgf23, galr2b, gcgrb, hcrt, hsp70.3, hsp90aa1.2, ifng1r, kif7, ldb2a, lmx1bb, LOC100149700, msi2b, mtf1,
mul2, musk, myod1, npas4l, nphs1, nr4a3, nr5a1a, pax3b, pbx4, pcdh15a, reep6, robo4, scube1, sim1a, slc4a1b, smad7, snai1b, spred2b, tcf7l2, tmem41b, tshz3b, vax2, wnt3a, zbtb33, zdhhc16a
